Compound: PRIMIDONE
Species: Homo sapiens
Database: DGIdb

Targets (35):
- CYP2D6 (cytochrome P450 family 2 subfamily D member 6 (gene/pseudogene)): PharmGKB
- CHRNA4 (cholinergic receptor nicotinic alpha 4 subunit): TEND, TdgClinicalTrial
- SCN2A (sodium voltage-gated channel alpha subunit 2): blocker; ChEMBL
- CYP2C9 (cytochrome P450 family 2 subfamily C member 9): PharmGKB
- GABRD (gamma-aminobutyric acid type A receptor subunit delta): positive modulator; ChEMBL
- GABRB1 (gamma-aminobutyric acid type A receptor subunit beta1): positive modulator; ChEMBL
- SCN5A (sodium voltage-gated channel alpha subunit 5): blocker; ChEMBL
- CYP3A4 (cytochrome P450 family 3 subfamily A member 4): PharmGKB
- GABRA5 (gamma-aminobutyric acid type A receptor subunit alpha5): positive modulator; ChEMBL, TEND, TdgClinicalTrial
- SCN4A (sodium voltage-gated channel alpha subunit 4): blocker; ChEMBL
- SCN11A (sodium voltage-gated channel alpha subunit 11): blocker; ChEMBL
- SCN1A (sodium voltage-gated channel alpha subunit 1): blocker; ChEMBL
- GABRA4 (gamma-aminobutyric acid type A receptor subunit alpha4): positive modulator; ChEMBL, TEND, TdgClinicalTrial
- GRIK2 (glutamate ionotropic receptor kainate type subunit 2): TEND, TdgClinicalTrial
- GABRA2 (gamma-aminobutyric acid type A receptor subunit alpha2): positive modulator; ChEMBL, TEND, TdgClinicalTrial
- GABRP (gamma-aminobutyric acid type A receptor subunit pi): positive modulator; ChEMBL
- CHRNA7 (cholinergic receptor nicotinic alpha 7 subunit): TEND, TdgClinicalTrial
- GABRG3 (gamma-aminobutyric acid type A receptor subunit gamma3): positive modulator; ChEMBL
- GABRE (gamma-aminobutyric acid type A receptor subunit epsilon): positive modulator; ChEMBL
- GABRB2 (gamma-aminobutyric acid type A receptor subunit beta2): positive modulator; ChEMBL
- SCN9A (sodium voltage-gated channel alpha subunit 9): blocker; ChEMBL
- GRIA2 (glutamate ionotropic receptor AMPA type subunit 2): TEND, TdgClinicalTrial
- GABRA1 (gamma-aminobutyric acid type A receptor subunit alpha1): positive modulator; ChEMBL, TEND, TTD, TdgClinicalTrial
- GABRG1 (gamma-aminobutyric acid type A receptor subunit gamma1): positive modulator; ChEMBL
- SCN3A (sodium voltage-gated channel alpha subunit 3): blocker; ChEMBL
- SCN8A (sodium voltage-gated channel alpha subunit 8): blocker; ChEMBL
- GABRA3 (gamma-aminobutyric acid type A receptor subunit alpha3): positive modulator; ChEMBL, TEND, TdgClinicalTrial
- GABRB3 (gamma-aminobutyric acid type A receptor subunit beta3): positive modulator; ChEMBL
- AR (androgen receptor): DTC
- GABRA6 (gamma-aminobutyric acid type A receptor subunit alpha6): positive modulator; ChEMBL, TEND, TdgClinicalTrial
- GABRQ (gamma-aminobutyric acid type A receptor subunit theta): positive modulator; ChEMBL
- GABRG2 (gamma-aminobutyric acid type A receptor subunit gamma2): positive modulator; ChEMBL
- SCN10A (sodium voltage-gated channel alpha subunit 10): blocker; ChEMBL
- SCN7A (sodium voltage-gated channel alpha subunit 7): blocker; ChEMBL
- TRPM3 (transient receptor potential cation channel subfamily M member 3): blocker; GuideToPharmacology
